Organism: Mus musculus
Source: miEAA, miRTarBase mature

microRNAs (2):
- mmu-miR-1912-3p
- mmu-miR-3971

microRNA set: Ptchd1
